Organism: Schizosaccharomyces pombe
Source: Gene Ontology annotations
Aspect: biological process
Evidence codes: IBA biological aspect of ancestor

Genes annotated directly (2):
- sgp1 (sphingosine-1-phosphate phosphatase): involved in, IBA
- SPOM_SPBC409.18 (phosphatidic acid phosphatase): involved in, IBA

Further genes annotated to more specific terms (8):
fig4 inp53 sac11 sac12 syj1 syj2 tol1 ymr1

GO term: phospholipid dephosphorylation
The process of removing one or more phosphate groups from a phosphorylated lipid, any member of a group of substances soluble in lipid solvents but only sparingly soluble in aqueous solvents.
Identifier: GO:0046839
Parent terms: is a dephosphorylation; is a lipid modification
Child terms with annotated genes: phosphatidylinositol dephosphorylation (8)
